antigen processing and presentation of exogenous peptide antigen via MHC class I
Gallus gallus, Gene Ontology annotations

The process in which an antigen-presenting cell expresses a peptide antigen of exogenous origin on its cell surface in association with an MHC class I protein complex. The peptide antigen is typically, but not always, processed from a whole protein. Class I here refers to classical class I molecules.

Identifier: GO:0042590
Synonyms: antigen presentation, exogenous antigen via major histocompatibility complex class I; antigen presentation, exogenous antigen via MHC class I; exogenous peptide antigen processing and presentation via MHC class I
Parent terms: is a antigen processing and presentation of peptide antigen via MHC class I; is a antigen processing and presentation of exogenous peptide antigen
Aspect: biological process
Evidence codes: IBA biological aspect of ancestor

Genes annotated directly (1):
- MFSD6 (major facilitator superfamily domain containing 6): involved in, IBA
